GrB+ Regulatory B cell, Breast, Breast Cancer
Homo sapiens, CellMarker 2.0

Papers: Phenotypes, Functions, and Clinical Relevance of Regulatory B Cells in Cancer. Frontiers in immunology 2020 (PMID 33193391)
Tissue: Breast
Condition: Breast Cancer

Marker genes (5):
- BSG (basigin (Ok blood group)): reported as CD147; review (PMID 33193391)
- CD19 (CD19 molecule): review (PMID 33193391)
- CD1D (CD1d molecule): review (PMID 33193391)
- CD38 (CD38 molecule): review (PMID 33193391)
- CD40LG (CD40 ligand): review (PMID 33193391)
